MP_ABNORMAL_CD4_POSITIVE_ALPHA_BETA_MEMORY_T_CELL_NUMBER
Mus musculus, MSigDB 2026.2.Mm, Mammalian Phenotype Ontology

anomaly in the number of CD4-positive, alpha-beta long-lived T cells with the phenotype CD45RO-positive and CD127-positive, or also described as being CD25-negative, CD44-high, and CD122- high

Exact source: MP:0012769

Members (74):
- Arhgef1 (Rho guanine nucleotide exchange factor 1)
- Arpc1b (actin related protein 2/3 complex, subunit 1B)
- Atm (ataxia telangiectasia mutated)
- Bach2 (BTB and CNC homology, basic leucine zipper transcription factor 2)
- Bcl3 (B cell leukemia/lymphoma 3)
- Card11 (caspase recruitment domain family, member 11)
- Casp8 (caspase 8)
- Cd44 (CD44 antigen)
- Cog6 (component of oligomeric golgi complex 6)
- Ctla4 (cytotoxic T-lymphocyte-associated protein 4)
- Ctsl (cathepsin L)
- Cxcr2 (C-X-C motif chemokine receptor 2)
- Dck (deoxycytidine kinase)
- Dclre1c (DNA cross-link repair 1C)
- Diaph1 (diaphanous related formin 1)
- Dicer1 (dicer 1, ribonuclease type III)
- Dock2 (dedicator of cyto-kinesis 2)
- Dock8 (dedicator of cytokinesis 8)
- Dph6 (diphthamine biosynthesis 6)
- Ebf1 (early B cell factor 1)
- Fas (Fas cell surface death receptor)
- Fbxo7 (F-box protein 7)
- Hbs1l (Hbs1-like (S. cerevisiae))
- Ikbkb (inhibitor of kappaB kinase beta)
- Ikzf1 (IKAROS family zinc finger 1)
- Il27 (interleukin 27)
- Il2rb (interleukin 2 receptor, beta chain)
- Inpp5d (inositol polyphosphate-5-phosphatase D)
- Irf5 (interferon regulatory factor 5)
- Itgb2 (integrin beta 2)
- Itk (IL2 inducible T cell kinase)
- Jak3 (Janus kinase 3)
- Klhl6 (kelch-like 6)
- Lair1 (leukocyte-associated Ig-like receptor 1)
- Lepr (leptin receptor)
- Lig4 (ligase IV, DNA, ATP-dependent)
- Lmbr1l (limb region 1 like)
- Myd88 (myeloid differentiation primary response gene 88)
- Ncf2 (neutrophil cytosolic factor 2)
- Nckap1l (NCK associated protein 1 like)
- Nek8 (NIMA (never in mitosis gene a)-related expressed kinase 8)
- Nfkb1 (nuclear factor of kappa light polypeptide gene enhancer in B cells 1, p105)
- Nfkbia (nuclear factor of kappa light polypeptide gene enhancer in B cells inhibitor, alpha)
- Pi4ka (phosphatidylinositol 4-kinase alpha)
- Pnp (purine-nucleoside phosphorylase)
- Ppp3cb (protein phosphatase 3, catalytic subunit, beta isoform)
- Prkdc (protein kinase, DNA activated, catalytic polypeptide)
- Ptpn22 (protein tyrosine phosphatase, non-receptor type 22 (lymphoid))
- Ptpn6 (protein tyrosine phosphatase, non-receptor type 6)
- Ptprc (protein tyrosine phosphatase receptor type C)
- Rac2 (Rac family small GTPase 2)
- Rasgrp1 (RAS guanyl releasing protein 1)
- Rel (Rel proto-oncogene, NFKB subunit)
- Rorc (RAR-related orphan receptor gamma)
- Sh2b3 (SH2B adaptor protein 3)
- Slc1a5 (solute carrier family 1 (neutral amino acid transporter), member 5)
- Stat1 (signal transducer and activator of transcription 1)
- Stk4 (serine/threonine kinase 4)
- Syk (spleen tyrosine kinase)
- Tap2 (transporter 2, ATP-binding cassette, sub-family B (MDR/TAP))
- Tcf12 (transcription factor 12)
- Tg (thyroglobulin)
- Themis (thymocyte selection associated)
- Tlr7 (toll-like receptor 7)
- Tnf (tumor necrosis factor)
- Tnfrsf9 (tumor necrosis factor receptor superfamily, member 9)
- Traf3ip3 (TRAF3 interacting protein 3)
- Trp53bp1 (transformation related protein 53 binding protein 1)
- Unc93b1 (unc-93 homolog B1, TLR signaling regulator)
- Vav1 (vav guanine nucleotide exchange factor 1)
- Xrcc5 (X-ray repair complementing 5)
- Zap70 (zeta-chain (TCR) associated protein kinase)
- Zc3h12c (zinc finger CCCH type containing 12C)
- Zfp335 (zinc finger protein 335)
